Set: abnormal sphingolipid level
Species: Mus musculus (genes given as human orthologs)
Database: Harmonizome dataset MPO Gene-Phenotype Associations
Link: http://www.informatics.jax.org/searches/Phat.cgi?id=MP:0012230
Set type: phenotype
Association: gene-phenotype associations from phenotyping studies of knockout mice
Measurement: association by various assays depending on phenotype

Genes (7):
- ELOVL1 (ELOVL fatty acid elongase 1)
- HPRT1 (hypoxanthine phosphoribosyltransferase 1)
- ASAH1 (N-acylsphingosine amidohydrolase 1)
- DEGS1 (delta 4-desaturase, sphingolipid 1)
- SMPD1 (sphingomyelin phosphodiesterase 1)
- SGPP1 (sphingosine-1-phosphate phosphatase 1)
- CERS6 (ceramide synthase 6)
